galactolipase activity
Rattus norvegicus, Gene Ontology annotations

Catalysis of the reaction: a 1,2-diacyl-3-O-(beta-D-galactosyl)-sn-glycerol + 2 H2O = 3-beta-D-galactosyl-sn-glycerol + 2 a fatty acid + 2 H+.

Identifier: GO:0047714
Parent terms: is a lipase activity; is a carboxylic ester hydrolase activity
Aspect: molecular function
Evidence codes: EXP inferred from experiment; IBA biological aspect of ancestor; IDA direct assay; IEA electronic annotation; ISO sequence orthology

Genes annotated directly (1):
- Pnliprp2 (pancreatic lipase related protein 2): enables, IDA PMID:8765145; EXP PMID:9822688; IEA; IBA; 1 more
